GO term: inositol catabolic process
Species: Mus musculus
Database: Gene Ontology annotations
Description: The chemical reactions and pathways resulting in the breakdown of inositol, 1,2,3,4,5,6-cyclohexanehexol, a growth factor for animals and microorganisms.
Identifier: GO:0019310
Synonyms: inositol breakdown; inositol catabolism; inositol degradation; vitamin Bh catabolic process; vitamin Bh catabolism
Parent terms: is a inositol metabolic process; is a polyol catabolic process
Aspect: biological process
Evidence codes: IBA biological aspect of ancestor; IEA electronic annotation; ISO sequence orthology; ISS sequence or structural similarity

Genes annotated directly (1):
- Miox (myo-inositol oxygenase): involved in, IEA; ISS; IBA; ISO
